Organism: Homo sapiens
Source: ChEA3 tissue library, muscle
Content: genes co-expressed with the factor in samples of this tissue

Co-expressed genes (300):
THEMIS, TIGIT, DTHD1, CD96, LILRB4, LILRA2, FAM135B, SLC44A3-AS1, CFAP47, RP11-726G1.1, TFEC, DOCK11P1, ANKRD18DP, SIGLEC10, CFAP92, SLAMF7, SFTPB, AC005281.1, IKZF3, CECR7, TPTE, FBXO24, TCAM1P, RP11-308D16.2, KLHL6,
CD84, P2RX7, ANKRD20A11P, SEMG2, ATP10B, RBM47, RP11-10O17.1, FAM110D, C12orf60, PSG6, GXYLT1P4, IYD, ABCC13, RP3-454G6.2, MUCL3, CTD-2311M21.2, ANKRD36BP2, CCR6, LINC00680, KSR2, RP11-226E21.4, FCRL3, LRRK1, PTPRVP, ITK,
ITGAL, RP11-680E19.1, MROH2B, SLC37A2, SLC22A8, ZNF788P, ABC7-42418200C9.1, RP11-313J2.1, POLR1HASP, HLA-L, DLGAP2, PRDM7, AC009299.4, SULT1B1, RP11-15B24.5, KLRK1, CYP3A5, CT476828.21, CT476828.5, HLA-DQA1, ANKRD20A3P, STPG2, RP11-14J7.7, POU2AF1, C4orf36,
WDR87, PARP15, KIAA2012, ADAM29, REXO1L1P, CALB1, TPTE2P2, ZFRP1, HSD17B2, LRTM3, CAPS2, FSIP2, TMEM212, RP11-460G11.2, KLRD1, SERTAD4BP, FTO, PAH, MIPOL1, PSD4, ACSM3, ANXA13, KYNU, CDC27P3, ABHD12B,
ROCK1P1, SCIN, NEUROD4, MTCO3P39, BLOC1S6, MTRFR, RP11-153M7.3, ZC3H11D, TESPA1, ANKRD20A5P, FAM241A, FRK, RAB6C-AS1, APOL4, TMEM45A, CYSLTR1, TBC1D8B, UNC80, ASTN2, CDKL5, SFT2D2, CFAP54, CYB5R4, TCP10L3, MAB21L3,
SLC22A25, GNRHR2, WDPCP, B4GALNT2, UGT8, GSTO2, FHAD1, SLC6A14, SACK1F, ATXN3, MORC4, HSF5, KPNA5, RP11-526D8.7, CH17-13I23.1, BCRP2, GABRG3, RGSL1, LPA, RP11-381O7.3, SSTR2, WHAMMP3, CHIA, ASB3, SLFN12L,
SSX6P, CDC27P1, BOD1L2, ACSM2A, USP17L11, ANKRD20A8P, POTEC, RASEF, RP11-606M12.1, SKINT1L, SLC28A2, MC2R, AC008132.13, DPY19L2P2, HHLA1, CCDC125, PATE4, UGT2A1, GRIN2B, ZNF670-ZNF695, WTIP, ADAMTSL3, FAM47E, UTS2B, ZAN,
TMPRSS4, RP11-755J8.1, ODF2L, CYB5R5, C13orf42, PABPC1P13, ORC4, HYDIN, CCDC122, TEX13C, INTU, XKR4, HTN1, SCML4, CD28, PCSK5, OR52A1, IGFL4, SPATA31D2P, KIAA1328, ARHGAP42P4, FAM9B, ADAD1, ST8SIA3, CCDC144NL,
ADGRF1, DCDC1, CCER1, CSMD3, SCG3, SPATA31D1, ARHGAP15, ZNF519, UPP2, KCNJ10, GLIPR1L2, CTAGE13P, MAP3K19, RP11-515E23.1, TEX9, STARD8, SLC35F4, FAM228B, DSG4, TMCO5A, ZNF471, NOS2P3, GOLGA6L22, EFCAB6, BAGE2,
KRTAP5-11, SULT1C5P, KLF8, ATP9B, OR11A1, ABCA13, HHLA2, AL023806.1, RP11-124L9.2, RP11-497J7.4, MTCO1P1, RDH16, RPAP2, FRRS1L, ATP13A4, ANKRD30A, FCRL5, C12orf76, PON3, GRAMD4P3, CFAP65, CCDC148, ZNF345, LDHAL6CP, GALR1,
RILPL2, KLHL1, TBC1D32, PCDHA4, CT476828.20, LAIR1, STK33, RP11-331G2.6, FOXD4L5, HELB, VN2R3P, SLCO1A2, ANKRD26P3, AC009541.1, PIK3C2G, DCAF8L2, TRPM1, CFAP69, TCAF2, ZNF72BP, TOGARAM2, USP17L6P, CD200R1, CCDC30, TOPAZ1,
NOPCHAP1, TSGA13, METTL21A, CUBNP1, CCDC169, AMER2, MZB1, ADAM32, GRID2, MORC1, OR5D3, PPIAL4G, SCN1A, OR4A14P, CPHL1P, INO80C, TPD52L3, PLCZ1, MOBP, NXNL2, ICOS, TPH2, EYS, VN1R7P, GPRC6A

Transcription factor: ZNF831 (zinc finger protein 831)
